GO term: ATP:ADP adenylyltransferase activity
Species: Mus musculus
Database: Gene Ontology annotations
Description: Catalysis of the reaction: ADP + ATP = phosphate + P(1),P(4)-bis(5'-adenosyl)tetraphosphate.
Identifier: GO:0003877
Parent terms: is a adenylyltransferase activity
Aspect: molecular function
Evidence codes: IBA biological aspect of ancestor; IEA electronic annotation; ISO sequence orthology; ISS sequence or structural similarity

Genes annotated directly (1):
- Kars1 (lysyl-tRNA synthetase 1): enables, ISS; IBA; IEA; ISO
